Disease: nephrotic syndrome type 3
Species: Rattus norvegicus
Database: Alliance of Genome Resources disease annotations
Description: A familial nephrotic syndrome characterized by early childhood onset, steroid restance and diffuse mesangial sclerosis in most patients that has material basis in homozygous or compound heterozygous mutation in the PLCE1 gene on chromosome 10q23.
Identifier: DOID:0080382
Synonyms: early-onset nephrotic syndrome type 3; NPHS3; PLCE1-related condition
Parent terms: is a autosomal recessive disease; is a familial nephrotic syndrome
Evidence codes: IEA electronic annotation

Associated genes (1):
- Plce1 (phospholipase C, epsilon 1): implicated via orthology, IEA based on PLCE1 (Hsa)
